Relations of Homo sapiens SMCR8 in curated interaction databases, through Pathway Commons

SMCR8 interacts with ACBD5 (BioGRID) [PMID 34079125]; AIFM1 (BioGRID) [PMID 34079125]; AKAP1 (BioGRID) [PMID 34079125]; ALK (IntAct/BioGRID) [PMID 35384245]; ARL10 (BioGRID) [PMID 35844135]; ATG13 (BioGRID) [PMID 30669939]; B3GAT1 (BioGRID) [PMID 34079125]; BCAP31 (BioGRID) [PMID 34079125]; C9orf72 (IntAct/BioGRID) [PMID 27103069, 27107012, 27617292, 29950492, 30669939, 32296183 and 1 more]; CAMK2A (BioGRID) [PMID 33961781]; CANX (IntAct/BioGRID) [PMID 29568061]; CAV1 (BioGRID) [PMID 34079125]; CCDC6 (BioGRID) [PMID 35384245]; CDC16 (IntAct/BioGRID) [PMID 26496610]; CFTR (IntAct) [PMID 36012204]; CKAP4 (BioGRID) [PMID 34079125]; CLEC4E (BioGRID) [PMID 34709727]; COX14 (IntAct/BioGRID) [PMID 29568061]; CRYAB (IntAct/BioGRID) [PMID 26186194, 28514442, 33961781]; CXADR (BioGRID) [PMID 34079125]; DERL1 (BioGRID) [PMID 34079125]; DNAJC1 (BioGRID) [PMID 33957083]; DNAJC16 (BioGRID) [PMID 33957083]; DNAJC25 (BioGRID) [PMID 33957083]; DUSP16 (BioGRID) [PMID 33961781].
SMCR8 interacts with EBAG9 (BioGRID) [PMID 34079125]; EEF1AKMT2 (BioGRID) [PMID 33961781]; ELOVL5 (BioGRID) [PMID 34079125]; EMD (BioGRID) [PMID 34079125]; EPHA8 (IntAct/BioGRID) [PMID 35384245]; EXD2 (BioGRID) [PMID 32877691]; FAM90A1 (IntAct) [PMID 35016035]; FANCA (BioGRID) [PMID 28215707]; FEM1B (BioGRID) [PMID 33892462]; FGFR1 (IntAct/BioGRID) [PMID 35384245]; FGFR4 (IntAct/BioGRID) [PMID 35384245]; FIS1 (BioGRID) [PMID 32877691]; FKBP8 (BioGRID) [PMID 32877691]; FTL (BioGRID) [PMID 33961781]; FURIN (BioGRID) [PMID 34709727]; GJA1 (BioGRID) [PMID 34079125]; GJD3 (BioGRID) [PMID 34079125]; GOLGA1 (BioGRID) [PMID 34079125]; GORASP1 (BioGRID) [PMID 34079125]; HSD17B11 (BioGRID) [PMID 34079125]; HSD3B7 (BioGRID) [PMID 34079125]; IFITM1 (BioGRID) [PMID 34709727]; IFITM3 (BioGRID) [PMID 34709727]; IMPDH1 (IntAct/BioGRID) [PMID 28514442, 33961781]; IMPDH2 (IntAct/BioGRID) [PMID 26186194, 28514442, 33961781].
SMCR8 interacts with KRTCAP3 (BioGRID) [PMID 33961781]; LAMP2 (BioGRID) [PMID 34079125]; LAMP3 (BioGRID) [PMID 34079125]; LAMTOR1 (BioGRID) [PMID 34079125]; LMAN1 (BioGRID) [PMID 34079125]; LNPK (BioGRID) [PMID 34079125]; LRRC59 (BioGRID) [PMID 34079125]; MAGEA9 (BioGRID) [PMID 33961781]; MAGEA9B (BioGRID) [PMID 33961781]; MARCHF5 (BioGRID) [PMID 32877691]; MARCKS (BioGRID) [PMID 34079125]; MAVS (BioGRID) [PMID 32877691]; MFN2 (BioGRID) [PMID 32877691]; MGST3 (IntAct/BioGRID) [PMID 29568061]; MMS19 (BioGRID) [PMID 22678362]; MTCH1 (BioGRID) [PMID 32877691]; MTCH2 (BioGRID) [PMID 32877691]; NAA40 (BioGRID) [PMID 33916271]; NR3C1 (BioGRID) [PMID 31182584]; NTRK1 (BioGRID) [PMID 25921289]; NUP155 (BioGRID) [PMID 34079125]; OCIAD1 (BioGRID) [PMID 32877691]; OTULINL (BioGRID) [PMID 31056421]; PCM1 (BioGRID) [PMID 35384245]; PEX14 (BioGRID) [PMID 34079125].
SMCR8 interacts with PHB2 (BioGRID) [PMID 34079125]; PIPSL (BioGRID) [PMID 33961781]; PLGRKT (IntAct) [PMID 29568061]; PRKACA (BioGRID) [PMID 33957083]; PTPN1 (BioGRID) [PMID 32877691]; PTRH2 (BioGRID) [PMID 29568061]; PXMP2 (BioGRID) [PMID 34079125]; RAB11A (BioGRID) [PMID 34079125]; RAB24 (IntAct) [PMID 27103069]; RAB25 (BioGRID) [PMID 37232246]; RAB29 (IntAct) [PMID 27103069]; RAB32 (IntAct) [PMID 27103069]; RAB35 (BioGRID) [PMID 34079125]; RAB39B (IntAct) [PMID 27103069]; RAB3B (BioGRID) [PMID 34079125]; RAB4A (BioGRID) [PMID 34079125]; RAB5A (BioGRID) [PMID 34079125]; RAB5C (BioGRID) [PMID 34079125]; RAB7A (BioGRID) [PMID 34432599]; RAB8A (IntAct) [PMID 27103069]; RAB9A (IntAct/BioGRID) [PMID 29568061, 34079125]; RB1CC1 (IntAct/BioGRID) [PMID 20562859, 34226595]; REEP5 (BioGRID) [PMID 34079125]; RET (IntAct/BioGRID) [PMID 35384245]; RHOA (BioGRID) [PMID 31871319].
SMCR8 interacts with RHOG (BioGRID) [PMID 31871319]; RHOH (BioGRID) [PMID 31871319]; RHOJ (BioGRID) [PMID 31871319]; RHOQ (BioGRID) [PMID 31871319]; RHOT2 (BioGRID) [PMID 32877691]; RMDN3 (BioGRID) [PMID 32877691]; RND2 (BioGRID) [PMID 31871319]; RND3 (BioGRID) [PMID 31871319]; RPN2 (BioGRID) [PMID 34079125]; SEC61B (BioGRID) [PMID 34079125]; SEC62 (BioGRID) [PMID 34079125]; SEC63 (BioGRID) [PMID 33957083]; SLC25A46 (BioGRID) [PMID 32877691]; SQSTM1 (IntAct) [PMID 27103069]; SSR1 (BioGRID) [PMID 34079125]; ST7 (BioGRID) [PMID 29395067]; STIM1 (BioGRID) [PMID 34079125]; STX4 (BioGRID) [PMID 34079125]; STX6 (BioGRID) [PMID 34079125]; STX7 (BioGRID) [PMID 34079125]; TBK1 (IntAct/BioGRID) [PMID 27103069]; TGOLN2 (IntAct/BioGRID) [PMID 29568061]; TMEM17 (IntAct/BioGRID) [PMID 26638075]; TMPO (BioGRID) [PMID 34079125]; TMPRSS4 (BioGRID) [PMID 34709727].
SMCR8 interacts with TMT1A (BioGRID) [PMID 34079125]; TOMM20 (IntAct/BioGRID) [PMID 29568061]; TOMM22 (IntAct/BioGRID) [PMID 29568061]; ULK1 (IntAct/BioGRID) [PMID 27103069, 30669939]; VCL (BioGRID) [PMID 34079125]; VIRMA (BioGRID) [PMID 29507755]; WDR41 (IntAct/BioGRID) [PMID 27103069, 27617292]; ZFPL1 (BioGRID) [PMID 34079125]; ZNRD2 (IntAct/BioGRID) [PMID 28514442, 33961781]; ZYX (BioGRID) [PMID 34079125].
SMCR8 is in a complex with ATG101 (CORUM) [PMID 27193190]; ATG13 (CORUM) [PMID 27193190]; C9orf72 (IntAct/CORUM) [PMID 14681455, 27193190]; RB1CC1 (CORUM) [PMID 27193190]; ULK1 (CORUM) [PMID 27193190]; WDR41 (IntAct/CORUM) [PMID 14681455, 27193190].